Gene set: chromatin assembly (GO:0031497)
Species: Caenorhabditis elegans
Database: WormEnrichr library GO Biological Process GeneRIF
Set type: genes linked to the term through PubMed papers that mention both

Genes (44):
- air-1 (Aurora kinase)
- air-2 (Aurora/IPL1-related protein kinase 2)
- cdc-48.1 (Transitional endoplasmic reticulum ATPase homolog 1)
- cdc-48.2 (Transitional endoplasmic reticulum ATPase homolog 2)
- csr-1 (Piwi domain-containing protein)
- cul-2 (Cullin-2)
- daf-16 (Forkhead box protein O)
- ego-1 (RNA-directed RNA polymerase)
- fos-1 (Transcription factor fos-1)
- gsp-2 (Serine/threonine-protein phosphatase PP1-beta)
- ham-3 (SWI/SNF chromatin-remodeling accessory subunit 1)
- hcp-3 (Histone H3-like centromeric protein hcp-3)
- his-71 (Histone H3.3 type 1)
- his-72 (Histone H3.3 type 2)
- hmg-1.2 (High mobility group protein 1.2)
- hsp-16.1 (Heat shock protein Hsp-16.1/Hsp-16.11)
- ima-2 (Importin subunit alpha-2)
- imb-1 (Importin N-terminal domain-containing protein)
- jun-1 (BZIP domain-containing protein;Transcription factor jun-1)
- knl-2 (Kinetochore null protein 2)
- lab-1 (Long arms of the bivalent protein 1)
- lem-3 (Ankyrin repeat and LEM domain-containing protein 1 homolog)
- let-418 (Protein let-418)
- lin-35 (Retinoblastoma-like protein homolog lin-35)
- lin-53 (putative histone-binding protein lin-53)
- lin-61 (Protein lin-61)
- mdf-1 (uncharacterized protein)
- mel-28 (Protein mel-28)
- mes-4 (Histone-lysine N-methyltransferase mes-4)
- met-1 (Histone-lysine N-methyltransferase)
- met-2 (Histone-lysine N-methyltransferase met-2)
- msp-51 (Major sperm protein 19/31/40/45/50/51/53/59/61/65/81/113/142)
- npp-19 (Nucleoporin NUP35)
- npp-5 (Nuclear pore complex protein 5)
- nurf-1 (Bromo domain-containing protein;Bromodomain-containing protein;DDT domain-containing protein;Nucleosome-remodeling factor subunit NURF301;Nucleosome-remodeling factor subunit NURF301-like)
- pch-2 (Putative pachytene checkpoint protein 2)
- sas-5 (Spindle assembly abnormal protein 5)
- sid-1 (Systemic RNA interference defective protein 1)
- sin-3 (Paired amphipathic helix protein sin-3)
- swsn-2.2 (SWI/SNF chromatin-remodeling accessory subunit 2)
- swsn-4 (SWI/SNF chromatin remodeling complex core catalytic subunit swsn-4)
- tlk-1 (Protein kinase domain-containing protein;Serine/threonine-protein kinase tousled-like 1)
- top-2 (DNA topoisomerase 2 top-2)
- ubxn-3 (UBX domain-containing protein 3)
